Invasive Breast Carcinoma
Homo sapiens, Rat Genome Database disease ontology annotations

This is a carcinoma that infiltrates the breast parenchyma. The vast majority are adenocarcinomas arising from the terminal ductal lobular unit (TDLU). Often, the invasive adenocarcinoma co-exists with ductal or lobular carcinoma in situ. It is the most common carcinoma affecting women.

Identifier: DOID:9008344
Synonyms: infiltrating breast cancer; infiltrating carcinoma of breast; invasive breast cancer; invasive carcinoma of the breast; invasive mammary carcinoma
Parent terms: is a breast carcinoma
Evidence codes: IAGP association of genotype and phenotype; IEP expression pattern

Genes annotated directly (2):
- BRCA2 (BRCA2 DNA repair associated): IAGP from ClinVar PMID:25741868
- ACOD1 (aconitate decarboxylase 1): IEP PMID:37793345
